# protein deneddylation

Organism: Homo sapiens
Source: Harmonizome dataset GO Biological Process Annotations 2023
Set type: biological process
Association: gene-biological process associations from curated gene annotations
Measurement: association by literature curation

The removal of a ubiquitin-like protein of the NEDD8 type from a protein. (Gene Ontology, GO_0000338)

Genes (11):
COPS3, COPS6, GPS1, COPS8, COPS7A, COPS4, COPS7B, SENP8, COPS5, COPS2, TOR1A

Link: http://amigo.geneontology.org/amigo/term/GO_0000338
